Organism: Homo sapiens
Source: miEAA, GO Annotations indirect mature

microRNAs (71):
- hsa-miR-4677-5p
- hsa-miR-21-5p
- hsa-miR-421
- hsa-miR-616-5p
- hsa-miR-4255
- hsa-miR-4254
- hsa-miR-4644
- hsa-miR-627-3p
- hsa-let-7c-5p
- hsa-miR-371b-5p
- hsa-miR-4516
- hsa-miR-486-3p
- hsa-miR-155-5p
- hsa-miR-663a
- hsa-miR-106b-5p
- hsa-miR-126-5p
- hsa-miR-6760-5p
- hsa-miR-20a-5p
- hsa-miR-4510
- hsa-miR-548ah-5p
- hsa-miR-6720-3p
- hsa-miR-526b-3p
- hsa-miR-7159-3p
- hsa-miR-4477a
- hsa-miR-548t-5p
- hsa-miR-6743-5p
- hsa-miR-4760-3p
- hsa-miR-20b-5p
- hsa-miR-4306
- hsa-miR-6878-5p
- hsa-miR-548n
- hsa-miR-142-5p
- hsa-miR-6129
- hsa-miR-561-3p
- hsa-miR-423-5p
- hsa-miR-6127
- hsa-miR-373-5p
- hsa-miR-382-3p
- hsa-miR-6130
- hsa-miR-191-5p
- hsa-miR-514b-5p
- hsa-miR-519d-3p
- hsa-miR-2467-3p
- hsa-miR-3613-3p
- hsa-miR-185-5p
- hsa-miR-93-5p
- hsa-miR-5007-3p
- hsa-miR-6133
- hsa-miR-5192
- hsa-miR-17-5p
- hsa-miR-4688
- hsa-miR-22-5p
- hsa-miR-374a-3p
- hsa-miR-5590-3p
- hsa-miR-3609
- hsa-miR-3184-5p
- hsa-miR-4796-3p
- hsa-miR-106a-5p
- hsa-miR-34a-5p
- hsa-miR-6873-5p
- hsa-miR-513c-5p
- hsa-miR-3116
- hsa-miR-5703
- hsa-miR-4795-3p
- hsa-miR-4434
- hsa-miR-548az-5p
- hsa-miR-374a-5p
- hsa-miR-2116-5p
- hsa-miR-4482-3p
- hsa-miR-371a-5p
- hsa-miR-372-5p

microRNA set: regulation of odontoblast differentiation (GO:1901329)
